Transcription factor: TCF23 (transcription factor 23)
Species: Homo sapiens
Database: ChEA3, ARCHS4 co-expression library
Content: the 300 genes whose expression follows the factor's most closely across public RNA-seq samples

Co-expressed genes (300):
CA5A, FAM221A, ZBTB8B, TSLIG3C, ZNF793, HCAR1, NPFFR1, ZNF556, PKD1L2, KIR3DX1, ZNF713, TLCD2, AP4S1, OR7D2, TRIM73, ZNF774, MORN3, MPV17L, OLA1P3, ZNF554, ZBTB8A, NMNAT1, GTF2IRD2, BSND, ZNF716,
IZUMO2, BCAS4, TMEM266, MOGAT3, CCDC122, C5AR2, MRPS17P1, MCF2L2, ATP1A4, ZNF891, ZNF665, TMEM105, MTND4P30, ZNF674, NUGGC, CATSPERG, ADGRD2, PPP5D1P, KIF6, PCDHB1, USHBP1, RHBG, RPS6KA5, LRRC57, SLC35E3,
F2RL3, TSPAN10, GEMIN6, ACBD7, ZNF383, ZNF506, FOXL2NB, KCTD19, P2RX5-TAX1BP3, TMEM213, PCDHA4, U2AF2, PSPN, SLC26A8, RILPL1, SH2D3A, PDE4C, SPATA6L, RBM22P2, RPLP0P2, TRIM72, ZNF70, AMD1P4, PRR19, PDZD7,
ATXN7L3, NMTRS-TGA3-1, IGHD1-1, IGHD1-14, IGHD1-20, IGHD1-26, IGHD1-7, IGHD1OR15-1A, IGHD1OR15-1B, IGHD2-21, IGHD4-11, IGHD4-17, IGHD4-23, IGHD4-4, IGHD4OR15-4A, IGHD4OR15-4B, IGHD5-12, IGHD5-18, IGHD5-24, IGHD5-5, IGHD5OR15-5A, IGHD5OR15-5B, IGHD6-13, IGHD6-19, IGHD6-25,
IGHD6-6, IGHD7-27, IGHVIII-22-2, TRBD1, TRDD1, TRDD2, TRDD3, TRIM60P10Y, ELOCP4, ASPA, CNR2, TCEANC2, PGBD4, GABPB2, LRRC74B, STPG1, IGHD3OR15-3A, IGHD3OR15-3B, ZNF843, PCDHGA6, TSPY21P, WTIP, HERC2P8, ELOCP13, KRTAP5-14P,
ZNF850, HERC2P5, YWHAEP2, ZNF785, MTND3P3, SPIRE2, ZNF382, TSPY16P, CYP27C1, FAM227A, CFAP92, SLC36A2, DMC1, GTF2IP7, IGHD2OR15-2A, IGHD2OR15-2B, IDO2, OPRD1, GANAB, DAND5, LHFPL5, ELOCP9, CABP4, FBXO48, PDCD6IPP2,
CEACAM22P, RPS6P20, MTFMT, PCDHA9, SLC25A45, UPF1, GALR1, CDY8P, SLC52A1, ZNF99, SLC25A16, LRRC36, TERB1, HYKK, POLN, ACOT11, OPA3, CNKSR3, XPNPEP3, CLN3, ZNF969P, TMEM192, CATIP, HINFP, PLA2G4C,
MTND3P20, APH1A, ZNF431, BLTP2, CA5B, PCDHGA8, ZNF8, CFAP69, RDH13, ZNF490, LYPD5, STMND1, XKR9, FAAP24, HTN1, ZNF829, ZNF26, PLEKHD1, ISY1-RAB43, KCNG4, ZNF320, ZBTB25, SLC9A4, PTGES3L, SLC14A2,
CCNB3P1, HDGF, ASB18, DMAC2L, OLA1P2, DAPK2, PCBD2, SCLY, ZDHHC24, MANSC1, BNIP3P28, MOGS, AGO3, RNFT2, SZRD1, ZNF726, WFDC1, NOP9, PAAF1, MTO1, PDE11A, ZNF396, NOS1, PRPF19, EFCAB12,
ABCA9, HELB, MAS1, LINC02210, ZBTB3, NFE2L1, PXMP4, ACTG1P9, BCL2L15, GSDMA, NACC1, EIF4G1, TAF8, CFAP221, PRRC2A, TOGARAM2, IGKV2D-36, FAM168B, CYP3A43, GNB1, ANKS4B, TMEM212, RAB35, GPR82, ELOCP33,
HNRNPA1P54, ELOCP10, ELOCP34, CYP4F8, TRAPPC2, PTGR2, FER1L5, BAG6, ZNF835, STRC, GLB1L3, MKRN9P, SLFN12L, BCL2L14, TFAP4, CATSPERB, MPLKIP, ZNF557, RAD23B, LRRD1, ACOXL, USP5, SFXN2, CRPPA, LRRC59,
TAOK2, TRAF7, TMC2, CYB5R5, POU5F2, SLC27A5, CA6, SMG5, RASGRP3, TCAF2, TMEM78, ARF3, ZNF568, INO80C, USP9YP24, ACKR2, CFAP74, KDM5C, GSTT4, ABHD1, CCDC30, TMEM236, NCMAP, PKD2L2, PBX2
